Gene list: MP:0001489 decreased startle reflex
Species: Mus musculus
Database: Enrichr library MGI Mammalian Phenotype 2017
Set type: genes associated with a phenotype

Genes (108):
- Abl2 (ABL proto-oncogene 2, non-receptor tyrosine kinase)
- Adgrv1 (adhesion G protein-coupled receptor V1)
- Adra1d (adrenergic receptor, alpha 1d)
- Adra2a (adrenergic receptor, alpha 2a)
- Aebp2 (AE binding protein 2)
- Agtr2 (angiotensin II receptor, type 2)
- Ankrd1 (ankyrin repeat domain 1)
- Apoe (apolipoprotein E)
- Arl6ip1 (ADP-ribosylation factor-like 6 interacting protein 1)
- Arrdc1 (arrestin domain containing 1)
- Aspa (aspartoacylase)
- Atp2b2 (ATPase, Ca++ transporting, plasma membrane 2)
- Atp8a2 (ATPase, aminophospholipid transporter-like, class I, type 8A, member 2)
- Barhl1 (BarH like homeobox 1)
- Bbs2 (Bardet-Biedl syndrome 2)
- Bicd1 (BICD cargo adaptor 1)
- Btg2 (BTG anti-proliferation factor 2)
- C5ORF30
- Cacna1b (calcium channel, voltage-dependent, N type, alpha 1B subunit)
- Cacna2d3 (calcium channel, voltage-dependent, alpha2/delta subunit 3)
- Cacng2 (calcium channel, voltage-dependent, gamma subunit 2)
- Cast (calpastatin)
- Cdh23 (cadherin related 23 (otocadherin))
- Cib2 (calcium and integrin binding family member 2)
- CKMT1A
- Clpp (caseinolytic mitochondrial matrix peptidase proteolytic subunit)
- Clrn1 (clarin 1)
- Comt (catechol-O-methyltransferase)
- Cox4i1 (cytochrome c oxidase subunit 4I1)
- Cpt1c (carnitine palmitoyltransferase 1c)
- Crbn (cereblon)
- Csmd1 (CUB and Sushi multiple domains 1)
- Cyfip2 (cytoplasmic FMR1 interacting protein 2)
- Disc1 (disrupted in schizophrenia 1)
- Dixdc1 (DIX domain containing 1)
- Dlg4 (discs large MAGUK scaffold protein 4)
- Dnajc5 (DnaJ heat shock protein family (Hsp40) member C5)
- Dnase1l2 (deoxyribonuclease 1-like 2)
- Dpm3 (dolichyl-phosphate mannosyltransferase polypeptide 3)
- Drd2 (dopamine receptor D2)
- Drd3 (dopamine receptor D3)
- Dst (dystonin)
- Dvl1 (dishevelled segment polarity protein 1)
- Ednra (endothelin receptor type A)
- Elmod1 (ELMO/CED-12 domain containing 1)
- Evl (Ena-vasodilator stimulated phosphoprotein)
- Fbxo11 (F-box protein 11)
- Fbxo2 (F-box protein 2)
- Fgf3 (fibroblast growth factor 3)
- Fmr1 (fragile X messenger ribonucleoprotein 1)
- Foxo3 (forkhead box O3)
- Foxp2 (forkhead box P2)
- Fzd3 (frizzled class receptor 3)
- Fzd4 (frizzled class receptor 4)
- Gas6 (growth arrest specific 6)
- Gatm (glycine amidinotransferase (L-arginine:glycine amidinotransferase))
- Gipc3 (GIPC PDZ domain containing family, member 3)
- Gnao1 (guanine nucleotide binding protein, alpha O)
- Gria3 (glutamate receptor, ionotropic, AMPA3 (alpha 3))
- Gria4 (glutamate receptor, ionotropic, AMPA4 (alpha 4))
- Hmgn1 (high mobility group nucleosomal binding domain 1)
- Htr1b (5-hydroxytryptamine (serotonin) receptor 1B)
- Idua (iduronidase, alpha-L)
- Kif3c (kinesin family member 3C)
- Marveld2 (MARVEL (membrane-associating) domain containing 2)
- Mecp2 (methyl CpG binding protein 2)
- Mir34a (microRNA 34a)
- Mag (myelin-associated glycoprotein)
- Myh1 (myosin, heavy polypeptide 1, skeletal muscle, adult)
- Myo6 (myosin VI)
- Myo7a (myosin VIIA)
- Nav2 (neuron navigator 2)
- Ndufs4 (NADH:ubiquinone oxidoreductase core subunit S4)
- Nedd4l (neural precursor cell expressed, developmentally down-regulated gene 4-like)
- Nin (ninein)
- Nlgn3 (neuroligin 3)
- Nptn (neuroplastin)
- Ntsr1 (neurotensin receptor 1)
- Ntsr2 (neurotensin receptor 2)
- Otof (otoferlin)
- Peli1 (pellino 1)
- Pex5l (peroxisomal biogenesis factor 5-like)
- Pip5k1c (phosphatidylinositol-4-phosphate 5-kinase, type 1 gamma)
- Plcb1 (phospholipase C, beta 1)
- Pou4f3 (POU domain, class 4, transcription factor 3)
- Mbp (myelin basic protein)
- Prkn (parkin RBR E3 ubiquitin protein ligase)
- Prune1 (prune exopolyphosphatase)
- Ptprg (protein tyrosine phosphatase receptor type G)
- Rnf103 (ring finger protein 103)
- Scn8a (sodium channel, voltage-gated, type VIII, alpha)
- Shank3 (SH3 and multiple ankyrin repeat domains 3)
- Slc9a4 (solute carrier family 9 (sodium/hydrogen exchanger), member 4)
- Slitrk1 (SLIT and NTRK-like family, member 1)
- Slitrk6 (SLIT and NTRK-like family, member 6)
- Smurf1 (SMAD specific E3 ubiquitin protein ligase 1)
- Sorbs2 (sorbin and SH3 domain containing 2)
- Tmem79 (transmembrane protein 79)
- Tmod2 (tropomodulin 2)
- Tmtc4 (transmembrane and tetratricopeptide repeat containing 4)
- Tprn (taperin)
- Trappc2 (trafficking protein particle complex 2)
- Trip13 (thyroid hormone receptor interactor 13)
- Tyrobp (TYRO protein tyrosine kinase binding protein)
- Usp2 (ubiquitin specific peptidase 2)
- Usp53 (ubiquitin specific peptidase 53)
- Wnt10b (WNT family member 10B)
- Ywhaz (tyrosine 3-monooxygenase/tryptophan 5-monooxygenase activation protein, zeta polypeptide)
